Cicatricial pemphigoid
Homo sapiens, Enrichr library Rare Diseases AutoRIF ARCHS4 Predictions

Set type: genes associated with a disease
Resource: https://amp.pharm.mssm.edu/geneshot/

Genes (200):
ABCC1, ABCD1, ACP2, ADORA2A, AMPD3, ANPEP, ANXA11, APH1A, ARAP1, ARHGAP31, ARHGEF11, ARHGEF2, ARSA, BCL3, C1QA, C1QC, CAPZB, CCR5, CCRL2, CD163, CD274, CD4, CD68, CEBPB, CEBPD,
CHMP4B, CHPF2, CLCN7, CREG1, CSF1R, CTDSP1, CTSA, CTSB, CTSD, CTSH, CTSZ, CXCL16, CYBA, DHX58, DNM2, EFHD2, EHBP1L1, EHD1, EHD4, ELF4, ELL, EMILIN2, EML3, ENG, FBRS,
FCGRT, FLII, FLVCR2, FOSL2, FURIN, GAA, GAK, GM2A, GNAI2, GNS, GPR84, GRAMD1A, GRINA, GRN, H6PD, HCK, HELZ2, HEXB, HLA-A, HLA-DRB1, ICAM1, IER3, IFI30, IFNGR2, IL10RA,
IL13RA1, IL4R, INF2, IRF5, ISY1-RAB43, KCNQ1, KHNYN, KLF13, LAMP1, LAP3, LAPTM5, LASP1, LGALS9, LILRB2, LILRB4, LRP1, LRP10, MAN2B1, MAPKAPK2, METRNL, MGAT1, MINK1, MMP14, MMP19, MOB3C,
MOGS, MSC, MVP, MYH9, MYO9B, NFKB1, NFKB2, NFKBIE, NINJ1, NIPAL4, NUCB1, OGFR, OSCAR, PACSIN2, PARP10, PARP12, PFKFB3, PIK3R5, PILRA, PIM3, PLAUR, PLEKHM2, PLEKHO2, PLXNB2, PLXND1,
PML, PNPLA6, PPARD, PPP1R18, PRKCD, PSAP, PTPN1, RAB20, RAB35, RAB5C, RAB7B, RAPGEF1, RELB, RIPK1, RNF19B, RPS6KA1, RRBP1, RXRA, SBNO2, SDF4, SECTM1, SELENOP, SEPTIN9, SH3BP1, SIGLEC1,
SIRPA, SLAMF7, SLC15A3, SLC38A10, SNX9, SOCS3, SPHK1, SPSB1, SQOR, SRC, STAB1, STAT3, STAT6, STK40, STX11, STXBP2, TAP1, TBC1D2B, TCIRG1, TEP1, TFE3, TGFB1, TGOLN2, TICAM1, TLN1,
TMBIM1, TMEM127, TMEM259, TMEM63B, TNFAIP2, TNFRSF14, TNFRSF1A, TNFRSF1B, TNIP1, TNS3, TOM1, TPCN1, TPP1, TRAF1, TRIM25, TRIP10, TYMP, UNC93B1, UPF1, VASP, WDR1, WDR81, ZC3H12A, ZDHHC5, ZNF710
